NONHSAG029335
Homo sapiens, miEAA, NPInter precursor

microRNAs (9):
- hsa-mir-107
- hsa-mir-122
- hsa-mir-148a
- hsa-mir-148b
- hsa-mir-206
- hsa-mir-29c
- hsa-mir-6766
- hsa-mir-6838
- hsa-mir-98
